thrombin-activated receptor activity
Sus scrofa, Gene Ontology annotations

A G protein-coupled receptor activity that is activated by cleavage by thrombin, which exposes a tethered ligand corresponding to the new N-terminus, which binds to the receptor and activates it.

Identifier: GO:0015057
Synonyms: thrombin receptor activity; thrombin receptor activity, G-protein coupled
Parent terms: is a proteinase-activated receptor activity
Aspect: molecular function
Evidence codes: IBA biological aspect of ancestor; IEA electronic annotation; ISS sequence or structural similarity

Genes annotated directly (4):
- F2R (coagulation factor II thrombin receptor): enables, IEA; ISS; IBA
- F2RL1 (F2R like trypsin receptor 1): enables, IEA
- F2RL2 (coagulation factor II thrombin receptor like 2): enables, IEA
- F2RL3 (F2R like thrombin or trypsin receptor 3): enables, IEA
